Organism: Homo sapiens
Source: ChEA3 tissue library, circulatory
Content: genes co-expressed with the factor in samples of this tissue

Co-expressed genes (300):
PIK3R5, ITGAL, FGR, CCR7, TNFSF8, RCSD1, LILRB4, IL2RG, CD53, AQP9, TMEM176B, IL18, SLAMF6, CPVL, APBB1IP, IL2RB, MRNIP, PLEK, CH17-472G23.2, KMO, HLA-DPA1, PLBD1, ARID4B, CD69, ARAP2,
MS4A4A, JAKMIP2, PRF1, ARHGAP30, MAP4K1, FCGR2A, BIRC3, HLA-DRB1, EPC1, HLA-DRA, ERICH1, GGTA1P, CTD-2062F14.2, ITGAX, IGSF6, TIGIT, ANKRD12, MNDA, OR7E94P, CCR5, ALOX5AP, LAIR1, AOAH, EOMES, EVI2B,
HLA-DRB3, S100A9, GMPSP1, PTPN6, RHOH, SLAMF7, APOC1P1, HAVCR2, FCGR2B, RP11-551L14.4, TRAF3IP3, HLA-DRB5, ANKRD44, TRGC1, RP11-569A2.2, LAX1, BEND2, GPR171, FAM133B, KMT2E, CD300A, RSBN1L, RP11-154D3.1, FAM153A, FTLP15,
AC004813.1, RNASET2, CFHR1, NBPF19, MMP19, TRGC2, AP000687.1, SCIMP, TMEM52B, GTSF1, RP11-347J14.4, RPS14P8, G0S2, HCAR2, SLAMF1, CCL22, TRPM2, HCK, SH2D1A, TAGAP, CXCR3, ITGB7, TRAC, GCC2, DUSP2,
RP11-347C12.1, RASSF5, SAT1, PCDHGA10, NAMPTP1, BTG1, FCAR, GNRHR2, ITGAM, CCDC152, SAMSN1, IGHVII-30-43, WIPF1, MS4A7, YAF2, APOBEC3H, APOC2, TRGV10, RBM48, FGD3, LILRB3, ARHGAP9, CCL20, NLRP3, LILRB2,
CYRIB, TRBC1, CLIC2, CBLN1, CXCL3, CLEC2B, RP11-34P1.2, SAMD3, FPR1, MYO1G, DOCK2, RP11-23J18.1, LCP2, GTF2IRD1P1, NR4A2, CD74, SIRT1, REXO1L1P, RP11-266L9.1, OR7D2, UBE2D1, ATF3, RPS23P8, RPS27P27, HMGN2P46,
FPR3, PLAUR, ABCB5, AL691477.1, MED15P9, GPR84, CXCL8, LCP1, IL6R, CXCL2, RP11-413E1.2, TBX21, RGS13, CDH18, CD84, TRAJ22, CYLD, ZNF585A, C1QB, NIFKP8, C1QA, CLEC2D, CMC1, BICDL1, PIGH,
IL1RN, AC009302.2, ZCCHC10, OFD1, CD8A, RP11-606M12.1, AKR7L, CSPP1, CCL4, CD22, CD52, IL10RA, FTH1P4, ID2, RP11-402J7.2, ZNF331, MCOLN2, HLA-DMB, NBPF9, PTPN7, CTB-63M22.1, LY9, RP11-631M6.2, ATP2B1, CCRL2,
LPAL2, CDC42SE2, HCST, CST7, PLA2G7, GPR82, CD40LG, MTND1P23, ISG20, GZMH, SELENOK, RILPL2, CASP1, TRPM6, SLF1, RP11-566K19.12, CTSS, P2RY8, TRAPPC2B, AC007881.4, LGALS2, TREM2, FTLP8, PTPRC, RP11-288H12.3,
DCDC1, FOSB, PGA3, SEC62, CCNL1, RPL29P25, NOD2, SLA, CATIP, PADI4, IL12RB1, PRDM1, TRAT1, HSPE1P5, BCL2A1, MARCO, CCL3L3, TXNP1, RPL3P4, LCK, CCL3, RP11-153I24.5, GCH1, ZNG1B, RP11-183C12.1,
CEP164P1, ADCYAP1, RP11-134F2.7, RPL36AL, GADD45G, RP11-331G2.6, DDX10P1, RYBP, CXCL16, THEMIS, MORN3, TIMM8BP2, FCER1G, AC092933.4, HLA-DPB1, ELOC, IRAG2, FTH1P10, RNF13, SGPP2, GPR183, PRR23C, CH17-8C20.5, RSRC2, PTH2R,
TM2D3, PSTPIP1, HSPE1P7, PNRC1, ADAMTS7P4, CTD-2027G2.1, AMD1, STXBP3, ERO1B, CCT6A3P, GNG5P3, DOK2, VSIG4, CYTH4, HLA-DRB2, RP3-399J4.2, SEMA4D, FAM133DP, ST14, MYO1F, RNF125, TUBB3P1, MOB3B, C11orf21, HLA-DRB8

Transcription factor: IRF8 (interferon regulatory factor 8)
